Organism: Xenopus tropicalis
Source: Xenbase phenotype annotations

Genes whose perturbation gives this phenotype (2):
- ift172 (intraflagellar transport 172): CRISPR PMID:34548398
- ift80 (intraflagellar transport 80): CRISPR PMID:34548398

Phenotype: abnormal hindlimb digit morphology
Any unspecified morphological anomaly of the hindlimb digit, such as, for example, abnormal shape or colour.
Identifier: XPO:0101809
Synonyms: abnormal morphology of hindlimb digit
